neurodevelopmental disorder with congenital cardiac defects and variable renal and ocular abnormalities
Homo sapiens, GenCC gene-disease validity submissions

Identifier: MONDO:0980965

Genes (1):
- KDM2B (lysine demethylase 2B): supportive (autosomal dominant, Orphanet) PMID:40420380
